Scx (scleraxis scleraxis bHLH transcription factor)
Mus musculus, TFLink, small-scale evidence

Targets (1):
- Col2a1 (collagen, type II, alpha 1): inferred by curator [TRRUST]; PMID 19828133, 29087512
